Organism: Canis lupus familiaris
Source: Gene Ontology annotations
Aspect: cellular component
Evidence codes: IBA biological aspect of ancestor; IEA electronic annotation

Genes annotated directly (4):
- ATF1: part of, IBA; IEA
- CREB1 (cAMP responsive element binding protein 1): part of, IEA
- ATF4: part of, IBA; IEA
- CREM (cAMP responsive element modulator): part of, IBA; IEA

GO term: ATF4-CREB1 transcription factor complex
Transcription factor complex consisting of ATF4 and CREB1 subunits that is capable of binding to cAMP response element (CRE) (consensus: 5'-GTGACGT[AC][AG]-3') as part of the positive regulation of transcription. Regulatory targets include the GRP78 (HSPA5) promoter in humans, whose activation by this complex is part of the ER stress response pathway.
Identifier: GO:1990589
Parent terms: is a RNA polymerase II transcription regulator complex
